Disease: congenital nongoitrous hypothyroidism 9
Species: Homo sapiens
Database: Rat Genome Database disease ontology annotations
Description: A congenital hypothyroidism characterized by a small thyroid gland with low free T4 levels and inappropriately normal levels of thyroid-stimulating hormone that has material basis in hemizygous mutation in the IRS4 gene on chromosome Xq22.3.
Identifier: DOID:0111835
Synonyms: CHNG9; IRS4-RELATED CONDITION
Parent terms: is a X-linked recessive disease; is a Congenital Nongoitrous Hypothyroidism
Evidence codes: IAGP association of genotype and phenotype

Genes annotated directly (1):
- IRS4 (insulin receptor substrate 4): IAGP from ClinVar; IAGP from OMIM; IAGP from ClinVar PMID:25741868
